Phenotype: D-2-hydroxyglutaric aciduria
Organism: Homo sapiens
Source: Human Phenotype Ontology gene annotations
An increased concentration of 2-hydroxyglutaric acid in the urine.
Identifier: HP:0012321
Parent terms: is a 2-hydroxyglutarate aciduria

Genes with this phenotype in their diseases (3):
- D2HGDH (D-2-hydroxyglutarate dehydrogenase): D-2-hydroxyglutaric aciduria (ORPHA:79315, very frequent); D-2-hydroxyglutaric aciduria 1 (OMIM:600721, 2/2)
- IDH1 (isocitrate dehydrogenase (NADP(+)) 1): Metaphyseal chondromatosis with D-2-hydroxyglutaric aciduria (ORPHA:99646, obligate)
- IDH2 (isocitrate dehydrogenase (NADP(+)) 2): D-2-hydroxyglutaric aciduria (ORPHA:79315, very frequent); d-2-hydroxyglutaric aciduria 2 (OMIM:613657, 14/14)
